# HP_SINGLE_UMBILICAL_ARTERY

Organism: Homo sapiens
Source: MSigDB 2026.2.Hs, Human Phenotype Ontology

Single umbilical artery. Single umbilical artery (SUA) is the absence of one of the two umbilical arteries surrounding the fetal bladder and in the fetal umbilical cord. [https://orcid.org/0000-0002-0736-9199]

Members (48):
CACNA1C CAPRIN1 CCDC22 DDX6 DPF2 DPYSL5 FANCB FANCF FAT4 FOXF1 GATA6 GNB2 HNRNPK HOXD13 HPS6 HSPG2 MAX MCTP2 MED16 MKS1 MYH7 NRAS PACS1 PAK2 PGAP2
PGAP3 PIGL PIGO PIGV PIGW PIGY POR QRICH1 SCARF2 SLC30A9 SPECC1L STAG1 TAPT1 THSD1 TLK2 TRAF7 TWIST2 UGGT1 VPS35L WASHC5 WNT3 WT1 ZNF699

Exact source: HP:0001195
